microRNA set: EDAR
Species: Homo sapiens
Database: miEAA, miRTarBase mature

microRNAs (15):
- hsa-miR-1207-5p
- hsa-miR-185-5p
- hsa-miR-3611
- hsa-miR-3665
- hsa-miR-3691-3p
- hsa-miR-4306
- hsa-miR-4480
- hsa-miR-4644
- hsa-miR-4736
- hsa-miR-4763-3p
- hsa-miR-5192
- hsa-miR-5197-5p
- hsa-miR-5701
- hsa-miR-6880-5p
- hsa-miR-7150
